Organism: Homo sapiens
Source: Orphanet rare diseases and associated genes

Associated genes (1):
- CRPPA (CDP-L-ribitol pyrophosphorylase A): disease-causing germline mutation(s) (loss of function), PMID:23288328

Disease: ISPD-related limb-girdle muscular dystrophy R20
A rare subtype of autosomal recessive limb-girdle muscular dystrophy disorder characterized by infantile to childhood-onset of slowly progressive, principally proximal, shoulder and/or pelvic-girdle muscular weakness that typically presents with positive Gowers' sign and is associated with elevated creatine kinase levels, hyporeflexia, joint and achilles tendon contractures, and muscle hypertrophy, usually of the thighs, calves and/or tongue. Other highly variable features include cerebellar, cardiac and ocular abnormalities.
Identifier: ORPHA:352479
Parent terms: is a Disorder of O-mannosylglycan synthesis; is a Congenital disorder of glycosylation with neurological involvement; is a Autosomal recessive limb-girdle muscular dystrophy; is a Qualitative or quantitative defects of protein involved in O-glycosylation of alpha-dystroglycan; is a Rare syndromic intellectual disability without multiple congenital anomalies/dysmorphic syndrome
